# cyclin B1-CDK1 complex

Organism: Homo sapiens
Source: Gene Ontology annotations
Aspect: cellular component
Evidence codes: IBA biological aspect of ancestor; IDA direct assay; IMP mutant phenotype; IPI physical interaction

A protein complex consisting of cyclin B1 and cyclin-dependent kinase 1 (CDK1). Cyclins are characterized by periodicity in protein abundance throughout the cell cycle. Cyclin-dependent kinases represent a family of serine/threonine protein kinases that become active upon binding to a cyclin regulatory partner.

Genes annotated directly (2):
- CDK1 (cyclin dependent kinase 1): part of, IPI PMID:17495531; IMP PMID:24746669
- CCNB1 (cyclin B1): part of, IPI PMID:17495531; IDA PMID:24746669; IBA

Identifier: GO:0097125
Parent terms: is a cyclin-dependent protein kinase holoenzyme complex
